Set: Non-alcoholic Fatty Liver Disease
Species: Homo sapiens
Database: Enrichr library PhenGenI Association 2021
Set type: genes mapped to variants associated with a trait
Resource: https://www.ncbi.nlm.nih.gov/gap/phegeni

Genes (68):
ARIH2P1, ATP5MGP4, CACNA2D1, CDH2, CDH4, CELF5, CHST2, CKS1BP2, CNTN5, COL13A1, CRACR2A, DCLK1, DDX60L, EEF1A1P20, EHBP1L1, ELOCP20, FAM8A6P, FARP1, FDFT1, GC, HERPUD2, HSP90AB2P, JCAD, LCP1, LDHAL6EP,
LINC00322, LOC101928118, LOC400870, LOC401478, LOC643339, MACROD2, MAPRE1P1, MATN1, MEMO1P2, MIR548AG2, MTND2P27, MTND5P10, NFIC, NGF, OTX2P1, PALLD, PALMD, PARVB, PBX2P1, PCSK5, PLPPR4, PNPLA3, PTPRU, PZP2P, RNA5SP112,
RNA5SP156, RNA5SP166, RNA5SP347, RNA5SP489, RNU6-53P, RPL13AP7, RPL29P8, SAMM50, SEL1L3, SLC38A8, SLC46A3, SLC9A9, ST8SIA1, TBX20, TLCD4-RWDD3, TPT1P12, YIPF1, ZP4
